Disease: muscular dystrophy-dystroglycanopathy type B15
Species: Homo sapiens
Database: Rat Genome Database disease ontology annotations
Description: A muscular dystrophy-dystroglycanopathy type B that has material basis in homozygous or compound heterozygous mutation in the DPM3 gene on chromosome 1q22.
Identifier: DOID:0112376
Synonyms: congenital muscular dystrophy, DPM3-related; MDDGB15; muscular dystrophy-dystroglycanopathy (congenital with impaired intellectual development), type B, 15
Parent terms: is a autosomal recessive disease; is a muscular dystrophy-dystroglycanopathy type B
Evidence codes: IAGP association of genotype and phenotype

Genes annotated directly (1):
- DPM3 (dolichyl-phosphate mannosyltransferase subunit 3, regulatory): IAGP from ClinVar; IAGP from OMIM
